Phenotype: Myoclonus
Organism: Homo sapiens
Source: Human Phenotype Ontology gene annotations (part 1 of 2)
Very brief, involuntary random muscular contractions occurring at rest, in response to sensory stimuli, or accompanying voluntary movements.
Identifier: HP:0001336
Synonyms: Myoclonic jerks
Parent terms: is a Involuntary movements
Child terms with annotated genes: Myoclonic spasms (21); Morning myoclonic jerks (11); Palatal tremor (3); Spinal myoclonus (4); Chin myoclonus (1); Eyelid myoclonus (10); Erratic myoclonus (5); Polyminimyoclonus (1); Action myoclonus (4); Cortical myoclonus (5); Limb myoclonus (26)

Genes with this phenotype in their diseases (352):
- MTPAP: Autosomal recessive spastic ataxia-optic atrophy-dysarthria syndrome (ORPHA:254343, frequent)
- KCNH5: Non-specific early-onset epileptic encephalopathy (ORPHA:442835, occasional)
- GABRB2: Non-specific early-onset epileptic encephalopathy (ORPHA:442835, occasional); developmental and epileptic encephalopathy 92 (OMIM:617829)
- ATM: ataxia telangiectasia (OMIM:208900)
- ATP6V1A (ATPase H+ transporting V1 subunit A): Non-specific early-onset epileptic encephalopathy (ORPHA:442835, occasional)
- RHOBTB2: Early infantile developmental and epileptic encephalopathy (ORPHA:1934, occasional)
- GLDC: glycine encephalopathy 1 (OMIM:605899)
- PACS2: Non-specific early-onset epileptic encephalopathy (ORPHA:442835, occasional)
- MRAP: glucocorticoid deficiency 2 (OMIM:607398, 1/1)
- SCARB2: action myoclonus-renal failure syndrome (OMIM:254900, 2/2); Progressive myoclonic epilepsy type 1 (ORPHA:308, very frequent)
- FBXO28: Non-specific early-onset epileptic encephalopathy (ORPHA:442835, occasional); developmental and epileptic encephalopathy 100 (OMIM:619777, 4/10)
- GRIN1: Early infantile developmental and epileptic encephalopathy (ORPHA:1934, occasional); developmental and epileptic encephalopathy 101 (OMIM:619814, 1/1); neurodevelopmental disorder with or without hyperkinetic movements and seizures, autosomal dominant (OMIM:614254, 2/4)
- COQ2: coenzyme Q10 deficiency, primary, 1 (OMIM:607426, 1/1)
- CD4: Whipple disease (ORPHA:3452, very frequent)
- PGM3: PGM3-CDG (ORPHA:443811, occasional); immunodeficiency 23 (OMIM:615816, 4/8)
- GABRA2: Non-specific early-onset epileptic encephalopathy (ORPHA:442835, occasional)
- ATAD1: Hereditary hyperekplexia (ORPHA:3197, very frequent); hyperekplexia 4 (OMIM:618011)
- TWNK: sensory ataxic neuropathy, dysarthria, and ophthalmoparesis (OMIM:607459); Sensory ataxic neuropathy-dysarthria-ophthalmoparesis syndrome (ORPHA:70595, frequent)
- SLC2A1: Classic glucose transporter type 1 deficiency syndrome (ORPHA:71277, occasional); encephalopathy due to GLUT1 deficiency (OMIM:606777, 2/2)
- LMNB2: progressive myoclonic epilepsy type 9 (OMIM:616540, 1/2)
- APTX (aprataxin): coenzyme Q10 deficiency, primary, 1 (OMIM:607426, 1/1)
- MT-TH: MERRF syndrome (OMIM:545000); MELAS (ORPHA:550, frequent)
- TRAPPC12: Early-onset progressive encephalopathy-hearing loss-pons hypoplasia-brain atrophy syndrome (ORPHA:500144, frequent); early-onset progressive encephalopathy-hearing loss-pons hypoplasia-brain atrophy syndrome (OMIM:617669, 3/3)
- UFSP2: Non-specific early-onset epileptic encephalopathy (ORPHA:442835, occasional)
- TPP1 (tripeptidyl peptidase 1): neuronal ceroid lipofuscinosis 2 (OMIM:204500)
- GNB1: intellectual developmental disorder, autosomal dominant 42 (OMIM:616973, 1/13)
- PIK3CA: Hemimegalencephaly (ORPHA:99802, occasional)
- GBA1 (glucosylceramidase beta 1): Gaucher disease type III (OMIM:231000)
- FOXRED1: mitochondrial complex I deficiency, nuclear type 19 (OMIM:618241)
- HTT (huntingtin): Huntington disease (ORPHA:399, frequent); Juvenile Huntington disease (ORPHA:248111, occasional)
- ABCB7: X-linked sideroblastic anemia with ataxia (OMIM:301310, 1/1)
- TH: TH-deficient dopa-responsive dystonia (OMIM:605407, occasional); Autosomal recessive dopa-responsive dystonia (ORPHA:101150, frequent)
- SCO2: cardioencephalomyopathy, fatal infantile, due to cytochrome c oxidase deficiency 1 (OMIM:604377, 1/1)
- POLR1A: acrofacial dysostosis Cincinnati type (OMIM:616462, 1/1)
- MAU2: Cornelia de Lange syndrome 7 (OMIM:621570, 1/1)
- SLC25A10: mitochondrial DNA depletion syndrome 19 (OMIM:618972, 1/1)
- UFC1: neurodevelopmental disorder with spasticity and poor growth (OMIM:618076, 1/8)
- CIC: intellectual developmental disorder, autosomal dominant 45 (OMIM:617600, 1/5)
- CLPB: 3-methylglutaconic aciduria, type VIIB (OMIM:616271, 1/5); 3-methylglutaconic aciduria-neonatal cataract-neurologic involvement-congenital neutropenia syndrome (ORPHA:445038, frequent)
- INPP4A: neurodevelopmental disorder with growth impairment, quadriparesis, and poor or absent speech (OMIM:621354, 2/17)
- RPS6KC1: neurodevelopmental disorder with spasticity, thin corpus callosum, and decreased brain white matter (OMIM:621460, 1/1)
- SATB1: KOHLSCHUTTER-TONZ SYNDROME-LIKE (OMIM:619229, 2/25)
- MDGA2: Non-specific early-onset epileptic encephalopathy (ORPHA:442835, occasional); developmental and epileptic encephalopathy 122 (OMIM:621608, 2/2)
- NFU1: multiple mitochondrial dysfunctions syndrome 1 (OMIM:605711, 1/1)
- WDR45: Infantile epileptic spasms syndrome (ORPHA:697160, very frequent)
- CERS1: progressive myoclonic epilepsy type 8 (OMIM:616230, 5/5)
- SDHD: Mitochondrial Complex II Deficiency Nuclear Type 3 (OMIM:619167, 1/1)
- PRNP: Inherited Creutzfeldt-Jakob disease (ORPHA:282166, frequent); fatal familial insomnia (OMIM:600072, 15/15); Fatal familial insomnia (ORPHA:466, very frequent); 2 more
- NPTX1 (neuronal pentraxin 1): spinocerebellar ataxia 50 (OMIM:620158, 4/17)
- PCDH19 (protocadherin 19): Dravet syndrome (ORPHA:33069, frequent)
- GABRB3: Lennox-Gastaut syndrome (ORPHA:2382, frequent)
- PLPBP: epilepsy, early-onset, vitamin B6-dependent (OMIM:617290, 3/7)
- GLRA1: Hereditary hyperekplexia (ORPHA:3197, very frequent); hyperekplexia 1 (OMIM:149400)
- KCTD7: Progressive myoclonic epilepsy type 3 (ORPHA:263516, frequent)
- FRMD5: neurodevelopmental disorder with eye movement abnormalities and ataxia (OMIM:620094, 1/8)
- TSPYL1: Sudden infant death-dysgenesis of the testes syndrome (ORPHA:168593, frequent)
- COQ8A: Autosomal recessive ataxia due to ubiquinone deficiency (ORPHA:139485, occasional); autosomal recessive ataxia due to ubiquinone deficiency (OMIM:612016, occasional)
- GABRA5 (gamma-aminobutyric acid type A receptor subunit alpha5): Non-specific early-onset epileptic encephalopathy (ORPHA:442835, occasional)
- CLN3: neuronal ceroid lipofuscinosis 3 (OMIM:204200)
- KIF1B: neuroblastoma, susceptibility to, 1 (OMIM:256700)
- KCNA2: Non-specific early-onset epileptic encephalopathy (ORPHA:442835, occasional); developmental and epileptic encephalopathy, 32 (OMIM:616366)
- MT-TS1: MERRF syndrome (OMIM:545000); MELAS (ORPHA:550, frequent)
- TOMM40: Early-onset autosomal dominant Alzheimer disease (ORPHA:1020, very frequent)
- YEATS2: epilepsy, familial adult myoclonic, 4 (OMIM:615127, 13/13); Familial adult myoclonic epilepsy (ORPHA:86814, very frequent)
- CACNB4: episodic ataxia type 5 (OMIM:613855, 1/9); epilepsy, idiopathic generalized, susceptibility to, 9 (OMIM:607682, 1/11)
- TOR1A: Myoclonus-dystonia syndrome (ORPHA:36899, very frequent)
- PDHA1: pyruvate dehydrogenase E1-alpha deficiency (OMIM:312170, 1/1)
- DOCK7: developmental and epileptic encephalopathy, 23 (OMIM:615859, 1/3); Early-onset epileptic encephalopathy-cortical blindness-intellectual disability-facial dysmorphism syndrome (ORPHA:411986, occasional)
- TNRC6A: Familial adult myoclonic epilepsy (ORPHA:86814, very frequent)
- BORCS8: neurodegeneration, infantile-onset, with optic atrophy and brain abnormalities (OMIM:620987, 2/3)
- VPS13D: Autosomal recessive cerebellar ataxia-movement disorder syndrome (ORPHA:95434, occasional); autosomal recessive cerebellar ataxia-saccadic intrusion syndrome (OMIM:607317, 5/12)
- PRICKLE1: epilepsy, progressive myoclonic, 1B (OMIM:612437); Progressive myoclonic epilepsy type 1 (ORPHA:308, very frequent)
- GPHN: Hereditary hyperekplexia (ORPHA:3197, very frequent); hyperekplexia 1 (OMIM:149400)
- KCNA1: Early infantile developmental and epileptic encephalopathy (ORPHA:1934, occasional)
- CACNA2D1: Non-specific early-onset epileptic encephalopathy (ORPHA:442835, occasional)
- SC5D: Lathosterolosis (ORPHA:46059, frequent)
- FRRS1L: developmental and epileptic encephalopathy, 37 (OMIM:616981, 1/8)
- SERPINI1: familial encephalopathy with neuroserpin inclusion bodies (OMIM:604218)
- PIGO: Hyperphosphatasia-intellectual disability syndrome (ORPHA:247262, occasional)
- YWHAG: Non-specific early-onset epileptic encephalopathy (ORPHA:442835, occasional)
- SORL1: Early-onset autosomal dominant Alzheimer disease (ORPHA:1020, very frequent)
- DHDDS: Non-specific early-onset epileptic encephalopathy (ORPHA:442835, occasional)
- CARS2: combined oxidative phosphorylation defect type 27 (OMIM:616672, 3/3)
- KCNC3: Spinocerebellar ataxia type 13 (ORPHA:98768, occasional); spinocerebellar ataxia type 13 (OMIM:605259, 2/12)
- SCN9A: Dravet syndrome (ORPHA:33069, frequent)
- CCDC88A: PEHO-like syndrome (OMIM:617507, 3/3)
- NFASC: neurodevelopmental disorder with central and peripheral motor dysfunction (OMIM:618356)
- COG8: COG8-CDG (ORPHA:95428, occasional); COG8-congenital disorder of glycosylation (OMIM:611182, 1/1)
- PNKP: Early infantile developmental and epileptic encephalopathy (ORPHA:1934, occasional)
- LMO1: Neuroblastoma (ORPHA:635, very rare)
- RNU2-2: developmental and epileptic encephalopathy 119 (OMIM:621304, 2/2)
- RFT1: RFT1-congenital disorder of glycosylation (OMIM:612015, 3/3)
- PLCB1: Infantile epileptic spasms syndrome (ORPHA:697160, very frequent)
- GRIN2B (glutamate ionotropic receptor NMDA type subunit 2B): developmental and epileptic encephalopathy, 27 (OMIM:616139, 1/2); Infantile epileptic spasms syndrome (ORPHA:697160, very frequent)
- SAMD12: Familial adult myoclonic epilepsy (ORPHA:86814, very frequent)
- DNAJC6: Atypical juvenile parkinsonism (ORPHA:391411, occasional)
- GNAO1: Early infantile developmental and epileptic encephalopathy (ORPHA:1934, occasional)
- QDPR: dihydropteridine reductase deficiency (OMIM:261630)
- NAXD: NAD(P)HX dehydratase deficiency (OMIM:618321, 1/6)
- AARS1 (alanyl-tRNA synthetase 1): Non-specific early-onset epileptic encephalopathy (ORPHA:442835, occasional)
- STARD7: epilepsy, familial adult myoclonic, 2 (OMIM:607876, 195/227)
- ADCY5: dyskinesia with orofacial involvement, autosomal dominant (OMIM:606703, 1/2); Dyskinesia with Orofacial Involvement, Autosomal Recessive (OMIM:619647, 5/8); Familial dyskinesia and facial myokymia (ORPHA:324588, frequent); 1 more
- KCTD17: myoclonic dystonia 26 (OMIM:616398, 7/8); Myoclonus-dystonia syndrome (ORPHA:36899, very frequent)
- PRKCG: Spinocerebellar ataxia type 14 (ORPHA:98763, occasional)
- CIZ1: Adult-onset cervical dystonia, DYT23 type (ORPHA:420492, frequent)
- AFF3: KINSSHIP syndrome (OMIM:619297, 1/18)
- GABRG2 (gamma-aminobutyric acid type A receptor subunit gamma2): Non-specific early-onset epileptic encephalopathy (ORPHA:442835, occasional); Dravet syndrome (ORPHA:33069, frequent)
- GRIN2A: Early-onset epileptic encephalopathy and intellectual disability due to GRIN2A mutation (ORPHA:289266, occasional)
- MT-TI: MERRF syndrome (OMIM:545000)
- GTPBP2: Jaberi-Elahi syndrome (OMIM:617988, 8/15)
- MT-TF: MERRF syndrome (OMIM:545000); MELAS (ORPHA:550, frequent)
- MT-ND4: MELAS (ORPHA:550, frequent)
- NGLY1: Alacrimia-choreoathetosis-liver dysfunction syndrome (ORPHA:404454, occasional); congenital disorder of deglycosylation 1 (OMIM:615273, 1/4)
- TIMMDC1 (translocase of inner mitochondrial membrane domain containing 1): mitochondrial complex I deficiency, nuclear type 31 (OMIM:618251, 1/3)
- SLC6A5: hyperekplexia 3 (OMIM:614618, 1/6); Hereditary hyperekplexia (ORPHA:3197, very frequent)
- CELF2: Non-specific early-onset epileptic encephalopathy (ORPHA:442835, occasional)
- DARS2: Charcot-Marie-tooth disease axonal type 2LL (OMIM:621485, 1/1)
- HNRNPU: developmental and epileptic encephalopathy, 54 (OMIM:617391, 1/1)
- ANO3: Cranio-cervical dystonia with laryngeal and upper-limb involvement (ORPHA:420485, occasional)
- MT-CO3: MELAS (ORPHA:550, frequent)
- DENND5A: developmental and epileptic encephalopathy, 49 (OMIM:617281, 1/3)
- ATXN2: spinocerebellar ataxia type 2 (OMIM:183090)
- TBC1D24: Progressive myoclonic epilepsy with dystonia (ORPHA:352596, very frequent); Rolandic epilepsy-paroxysmal exercise-induced dystonia-writer's cramp syndrome (OMIM:608105); Myoclonic epilepsy of infancy (ORPHA:86909, frequent); 2 more
- MT-TP: MERRF syndrome (OMIM:545000)
- TSEN54: Pontocerebellar hypoplasia type 4 (ORPHA:166063, frequent); pontocerebellar hypoplasia type 4 (OMIM:225753, 3/3)
- MAPK10: Lennox-Gastaut syndrome (ORPHA:2382, frequent)
- ATP1A3 (ATPase Na+/K+ transporting subunit alpha 3): Non-specific early-onset epileptic encephalopathy (ORPHA:442835, occasional)
- NEU1: sialidosis type 2 (OMIM:256550); Juvenile sialidosis type 2 (ORPHA:93399, occasional); Sialidosis type 1 (ORPHA:812, very frequent); 1 more
- GABRA1: Dravet syndrome (ORPHA:33069, frequent)
- DNAJC5: ceroid lipofuscinosis, neuronal, 4 (Kufs type) (OMIM:162350)
- RMND1: combined oxidative phosphorylation defect type 11 (OMIM:614922, occasional)
- MARCHF6: Familial adult myoclonic epilepsy (ORPHA:86814, very frequent); familial adult myoclonic epilepsy 3 (OMIM:613608)
- SCN1A: Lennox-Gastaut syndrome (ORPHA:2382, frequent); Non-specific early-onset epileptic encephalopathy (ORPHA:442835, occasional); developmental and epileptic encephalopathy 6B (OMIM:619317, 6/9); 1 more
- PODXL: Atypical juvenile parkinsonism (ORPHA:391411, occasional)
- NDUFAF3: mitochondrial complex I deficiency, nuclear type 18 (OMIM:618240, 1/5)
- PSEN2: Early-onset autosomal dominant Alzheimer disease (ORPHA:1020, very frequent); Alzheimer disease 4 (OMIM:606889, 1/2)
- CUX2: Lennox-Gastaut syndrome (ORPHA:2382, frequent)
- OCA2: Angelman syndrome due to maternal 15q11q13 deletion (ORPHA:98794, occasional)
- EPM2A: Lafora disease (ORPHA:501, occasional); myoclonic epilepsy of Lafora 1 (OMIM:254780)
- MT-CO2: MELAS (ORPHA:550, frequent)
- PSEN1: Alzheimer disease 3 (OMIM:607822); Early-onset autosomal dominant Alzheimer disease (ORPHA:1020, very frequent)
- MRE11: Ataxia-telangiectasia-like disorder (ORPHA:251347, occasional)
- DMXL2: Early infantile developmental and epileptic encephalopathy (ORPHA:1934, occasional)
- GLRB: hyperekplexia 2 (OMIM:614619, 1/1); Hereditary hyperekplexia (ORPHA:3197, very frequent)
- EFHC1: Juvenile absence epilepsy (ORPHA:1941, frequent)
- SCN1B (sodium voltage-gated channel beta subunit 1): Early infantile developmental and epileptic encephalopathy (ORPHA:1934, occasional); Dravet syndrome (ORPHA:33069, frequent)
- GLYCTK: D-glyceric aciduria (ORPHA:941, occasional); D-glyceric aciduria (OMIM:220120)
- AFG3L2: Early-onset spastic ataxia-myoclonic epilepsy-neuropathy syndrome (ORPHA:313772, frequent); spastic ataxia 5 (OMIM:614487, 2/2); optic atrophy 12 (OMIM:618977, 1/23)
- SLC1A2: Non-specific early-onset epileptic encephalopathy (ORPHA:442835, occasional)
- CACNA1A: Lennox-Gastaut syndrome (ORPHA:2382, frequent); Non-specific early-onset epileptic encephalopathy (ORPHA:442835, occasional)
- SLC13A5: Non-specific early-onset epileptic encephalopathy (ORPHA:442835, occasional)
- TREM2: polycystic lipomembranous osteodysplasia with sclerosing leukoencephalopathy 2 (OMIM:618193); Early-onset autosomal dominant Alzheimer disease (ORPHA:1020, very frequent); polycystic lipomembranous osteodysplasia with sclerosing leukoencephalopathy 1 (OMIM:221770)
- GLRX5: Childhood-onset spasticity with hyperglycinemia (ORPHA:401866, occasional)
- THAP11: Spinocerebellar Ataxia 51 (OMIM:620947, 1/5)
- PLA2G6 (phospholipase A2 group VI): PLA2G6-related neurodegeneration, adult-onset (ORPHA:199351, occasional)
- GTPBP1: neurodevelopmental disorder with characteristic facial and ectodermal features and tetraparesis 1 (OMIM:620888, 2/2)
- PHACTR1: Infantile epileptic spasms syndrome (ORPHA:697160, very frequent)
- SLC7A6OS: epilepsy, progressive myoclonic, 12 (OMIM:619191, 6/6)
- CHD2: Lennox-Gastaut syndrome (ORPHA:2382, frequent)
- UGGT1: Congenital disorder of glycosylation, type IICC (OMIM:621381, 1/1)
- MECP2: severe neonatal-onset encephalopathy with microcephaly (OMIM:300673)
- ADAR: Familial infantile bilateral striatal necrosis (ORPHA:225154, occasional)
- THAP1: torsion dystonia 6 (OMIM:602629, occasional)
- CRELD1: Jeffries-Lakhani neurodevelopmental syndrome (OMIM:620771, 5/18)
- GRM7: Early infantile developmental and epileptic encephalopathy (ORPHA:1934, occasional)
- FBXO7: Parkinsonian-pyramidal syndrome (ORPHA:171695, frequent)
- LIAS: lipoic acid synthetase deficiency (OMIM:614462)
- KCNC1: progressive myoclonic epilepsy type 7 (OMIM:616187, 16/16)
- PPT1: neuronal ceroid lipofuscinosis 1 (OMIM:256730)
- PTS: 6-pyruvoyl-tetrahydropterin synthase deficiency (ORPHA:13, occasional)
- CLN6: ceroid lipofuscinosis, neuronal, 6B (Kufs type) (OMIM:204300, 8/14)
- SUCLG1: Fatal infantile lactic acidosis with methylmalonic aciduria (ORPHA:17, occasional)
- SPTAN1: spastic paraplegia 91, autosomal dominant, with or without cerebellar ataxia (OMIM:620538, 1/1); Infantile epileptic spasms syndrome (ORPHA:697160, very frequent)
- NAXE (NAD(P)HX epimerase): NAD(P)HX epimerase deficiency (ORPHA:555407, occasional)
- SZT2: Non-specific early-onset epileptic encephalopathy (ORPHA:442835, occasional)
- CNTN2: epilepsy, familial adult myoclonic, 5 (OMIM:615400, 5/5); Familial adult myoclonic epilepsy (ORPHA:86814, very frequent)
- SLC25A46 (solute carrier family 25 member 46): pontocerebellar hypoplasia, type 1E (OMIM:619303, 2/4); neuropathy, hereditary motor and sensory, type 6B (OMIM:616505)
- SCN8A: Non-specific early-onset epileptic encephalopathy (ORPHA:442835, occasional); Myoclonic epilepsy of infancy (ORPHA:86909, frequent)
- TBP: spinocerebellar ataxia type 17 (OMIM:607136)
- SYNGAP1: Non-specific early-onset epileptic encephalopathy (ORPHA:442835, occasional)
- SLC32A1: Early infantile developmental and epileptic encephalopathy (ORPHA:1934, occasional)
- CACNA1E: Early infantile developmental and epileptic encephalopathy (ORPHA:1934, occasional); developmental and epileptic encephalopathy, 69 (OMIM:618285)
- ALK: Neuroblastoma (ORPHA:635, very rare)
- CNPY3 (canopy FGF signaling regulator 3): Infantile epileptic spasms syndrome (ORPHA:697160, very frequent)
- SLC25A19: Amish lethal microcephaly (OMIM:607196, 1/1)
- GUF1: Infantile epileptic spasms syndrome (ORPHA:697160, very frequent); developmental and epileptic encephalopathy, 40 (OMIM:617065, 1/3)
- KCND3: spinocerebellar ataxia type 19/22 (OMIM:607346)
- FLVCR1: neurodevelopmental disorder with microcephaly, absent speech, and hypotonia (OMIM:621060, 1/1)
- MT-TK: MERRF syndrome (OMIM:545000)
- DNM1L: encephalopathy, lethal, due to defective mitochondrial peroxisomal fission 1 (OMIM:614388, 2/2)
- SOX10: PCWH syndrome (OMIM:609136, 1/3)
- NUP54: Familial infantile bilateral striatal necrosis (ORPHA:225154, occasional)
